KCNQ1-AS1
Homo sapiens, Enrichr library lncHUB lncRNA Co-Expression

Set type: genes whose expression correlates most with the named gene across public RNA-seq samples
Resource: https://amp.pharm.mssm.edu/lnchub/

Genes (100):
ADAMTS20 APCDD1 ATN1 BHLHE23 BMP4 BSX BTLA C8orf58 CACHD1 CALHM2 CAMTA1 CCAR2 CCM2L CDKN1C CEMP1 CNPY4 CNTNAP4 COL26A1 CORT CPXM1 CRABP1 CTXN1 CUEDC2 DDAH2 DLX4
DLX5 DNAJC5B DPF2 DPYSL4 DXO EDN3 EHMT2 EVA1B EVC2 FAM171A2 FGF8 FGFR1 FOLR1 FOXO6 FZD10 GLIS1 GNAS GNG2 GPR137C GPR173 GPX7 HOXC5 HSDL1 INSYN2A KCNK15
KRT28 KRTAP22-2 LIN37 LINGO1 MANSC4 MFAP2 MSANTD3-TMEFF1 NOX3 NTMT2 OR52E2 OSR2 PANO1 PCOLCE PRAF2 PRR3 PTMS RAB3IL1 RBP1 RHEB RNPS1 RSPO1 SLC35D3 SMARCD3 SOX12 SP7
SP9 SYNGAP1 TBX1 TCEA2 THAP8 TMEFF1 TMEM240 TMEM39B TPH1 TRIL TRPC3 TWIST1 TWIST2 WIF1 WT1 XKR5 ZNF358 ZNF385C ZNF425 ZNF467 ZNF503 ZNF579 ZNF580 ZNF804A ZSCAN1
